Organism: Xenopus tropicalis
Source: Gene Ontology annotations
Aspect: biological process
Evidence codes: IBA biological aspect of ancestor; IDA direct assay; IEA electronic annotation; ISS sequence or structural similarity; TAS traceable author statement

Genes annotated directly (7):
- cer1 (cerberus 1, DAN family BMP antagonist): acts upstream of or within, ISS
- irx1 (iroquois homeobox 1): acts upstream of or within, ISS
- nog (noggin): acts upstream of or within, IEA | involved in, IBA
- nog2 (noggin 2): acts upstream of or within, IEA | involved in, IBA
- nog4 (noggin 4): acts upstream of or within, IEA | involved in, IBA
- pou5f3.2 (POU class 5 homeobox 3, gene 2): acts upstream of or within, ISS
- rspo2 (R-spondin 2): acts upstream of or within, IDA PMID:35032551; TAS PMID:35032551 | involved in, IDA PMID:35032551; TAS PMID:35032551

Genes annotated directly: involved in, IBA (16):
gpr155 spart chrdl2 skil smurf1 skor2 chrdl1 vwc2l.2 lemd3 vwc2 ski sostdc1 smurf2 skor1 chrd vwc2l

GO term: negative regulation of BMP signaling pathway
Any process that stops, prevents, or reduces the frequency, rate or extent of the BMP signaling pathway.
Identifier: GO:0030514
Synonyms: down regulation of BMP signaling pathway; down-regulation of BMP signaling pathway; downregulation of BMP signaling pathway; negative regulation of BMP signalling pathway; negative regulation of bone morphogenetic protein signaling pathway; negative regulation of bone morphogenetic protein signalling pathway
Parent terms: is a regulation of BMP signaling pathway; is a negative regulation of transmembrane receptor protein serine/threonine kinase signaling pathway; is a negative regulation of cellular response to growth factor stimulus
Regulates: negatively regulates BMP signaling pathway
